inositol-1,2,3,4,6-pentakisphosphate 5-kinase activity
Arabidopsis thaliana, Gene Ontology annotations

Catalysis of the reaction: 1D-myo-inositol 1,2,3,4,6-pentakisphosphate + ATP = 1D-myo-inositol hexakisphosphate + ADP + H+.

Identifier: GO:0102732
Synonyms: 1D-myo-inositol-1,2,3,4,6-heptakisphosphate 5-kinase activity
Parent terms: is a inositol pentakisphosphate kinase activity
Aspect: molecular function
Evidence codes: IDA direct assay; IEA electronic annotation

Genes annotated directly (2):
- IPK2a (inositol polyphosphate kinase 2 alpha): enables, IDA PMID:12226109; IEA
- IPK2BETA (inositol polyphosphate kinase 2 beta): enables, IDA PMID:12226109; IEA
